RNA-binding protein and cell line: FAM120A HepG2
Species: Homo sapiens
Database: ENCODE eCLIP, as collected in the RBP Gene Set Collection v1.0
Content: genes whose RNA carries reproducible eCLIP peaks of the protein in the named cell line

Bound RNAs (1852):
FADD, GPR107, RBMS1, SUPT5H, FKBP2, ARGLU1, STAU1, PDPR2P, TAF15, TEN1-CDK3, LMAN1, DCAF5, ZFTA, KIAA0930, PRPF19, RPE, AFAP1, SMAD3, CSNK2A1, CAMTA1, HPCAL1, HDGF, RAI1, PRKCA, EIF4E,
ACIN1, EIF4A1, TSPEAR-AS1, INAVA, NCOA4, CCDC61, ASGR2, FKBP8, TMBIM1, PPP2CB, SLC38A4-AS1, RNH1, HEXD, NCOA6, NEAT1, SNUPN, ANKRD52, SERINC2, TSPAN9, ATRX, PPM1F, KDM6B, HIPK2, TCF7L2, TEAD4,
SLC38A2, ENSA, CYTH2, PTDSS2, BMP4, MGAT5, TRAF7, TGFBR3, MCF2L, LLGL2, ASPNAT, SLC2A14, DERPC, C2orf72, PDCD6, SLC16A1, SBF2, RTL10, PEG10, MLEC, ZNF664, NAT14, SMOX, MIR22HG, SAMD4A,
MAPRE1, TMUB1, GNPTG, AKT2, ATP1A1, CDC25A, SPPL3, STIP1, TULP4, KIAA0232, SPSB1, TFG, SPHK1, HIC2, ST3GAL4, KCTD9, UNG, PLXNA1, PIGQ, PPP6R1, SEC24B, PHF10, RAPGEF6, CKAP4, PUM2,
INTS6, DCUN1D2, LDLRAD4, PCNT, UBE2K, TBL3, PUS1, NIPSNAP1, PTK2, CSNK1G1, CALU, GPX4, TRPC4AP, ZNF846, ITIH2, VGLL4, BAHCC1, UHRF1, GANAB, HSPA12A, ARHGAP12, DRD4, TAF1, BLCAP, YY1-DT,
LZTS2, ARF1, GREB1, CNOT1, PDIA6, DAPK1, PHF1, KBTBD2, ARFGEF1, ATP6V0C, PGBD2, NACC2, DCTPP1, UNKL, VEGFA, BRD4, ATP6V0E2, SLC7A2, DNAJB6, DCUN1D3, FAM117A, EDEM3, TBL1XR1, CERS4, RRN3,
SLC2A8, PGAM5, ABAT, MEGF6, GNAS, BANP, ZMAT3, NAMPT, TMEM33, WDR43, PRRC2B, CPD, GATD1, HUS1, NUP153, YKT6, SAE1, PUDP, EPDR1, BCAN-AS2, DOLPP1, SEC61A1, TMEM141, GYG2, BEND3,
RHOC, UBXN6, PDXK, RBM14-RBM4, VWA1, EML6, TGFA, SLC16A3, PLEC, SNX9, DDX19A, NSD2, MIR4713HG, RORA, AKT1, CNOT2, SLC6A11, XPO7, NOTCH1, ASPSCR1, APH1A, CPSF7, FNBP1, SYNJ2, MEPCE,
CXXC5, ZNF44, ARHGEF16, CCT6A3P, NFIC, PPP1R37, ZIM2, FDXR, EGLN3, FGFBP3, MNT, MRPL42, SEPTIN2, DHX33, TMEM161A, C6orf89, SLC35B4, LINC00511, SPPL2A, SREBF1, SYVN1, MPZL1, AZIN1, TXLNG, ARPC1B,
SLC9A3-AS1, ZNF57, PCGF3, DIAPH1, EEIG1, ZBTB7B, NFIL3, ANKMY1, TBC1D14, CA5A, WWP1, NEK6, LUZP1, HNRNPA0, CANT1, GATA2-AS1, ARPC4-TTLL3, RBM14, SLC2A9, ZNF704, PLXNB2, PVR, SMG7, ARFRP1, LSS,
NCKAP1, BNIP3L, PACS2, DUXAP9, DTX2, G3BP2, ELF2, METTL22, SNURF, XPO1, KLC4, TGFBRAP1, SLC17A9, DOHH, SFXN5, PLXNB1, SOAT1, PRR5, YWHAG, HEXIM1, ASAP2, KHNYN, TNS3, MLLT10, MC1R,
NCOR2, TCAF1, GNG10, TM9SF4, B4GALNT4, TELO2, IL17RA, CHD7, TGFB1, ATP8B2, JARID2, RRM2, ARSB, C11orf24, SH3TC1, KMT5B, MYDGF, NET1, KALRN, FSTL3, LCLAT1, SLX9, ADD1, BCAR1, TMEM97,
SEMA7A, ECI1, HNRNPU, TSPAN4, BST2, RHOB, TTL, SLC27A4, TCF20, HMGA2, PPAN, MYC, TFPT, SMAD2, AGAP1, LGR5, UBQLN4, SELENOI, DOCK4, FKBP1B, NUCKS1, AGPAT3, SIRT3, MIR1915HG, GNAZ,
HMGB1, FBXW4, CLIC4, PTPN12, CCND1, GPSM1, DEF8, CRTC1, PRELID3A, PNRC1, ETHE1, HMGCR, STK24, SSR1, CPE, NFKBIA, CPSF1, NUDT21, POU2F1, ACAP3, TOMM20, MAD1L1, KDM3A, SENP3-EIF4A1, ZNHIT1,
ZMYM3, EPPK1, MAPK8IP3, PTPRG, AKAP11, SRSF5, SLC25A36, INO80E, ERI3, ERAP1, LIN54, ABHD2, PTCHD4, NONO, GTPBP6, ZFTRAF1, BZW1, LEPR, NFE2L1, TNRC18, NSD3, DDX5, PLCB1, EDF1, ZNF516,
SH3BP4, NAB1, WDR1, SLC75A1, CAMKK2, C5orf15, ZNF609, PALM, INSIG2, SLC7A6, CX3CL1, RPL38, TMED9, FBLN1, ATP13A3, UICLM, TEAD3, NT5C1B-RDH14, TNK2, KLHL24, CHFR, SCD, ACAA1, FAM3B, CADM1,
KDM4A, RFLNA, TEAD2, RING1, L3MBTL1, SGPL1, SMYD2, CROCCP2, TENT4B, PRICKLE4, PARD6G-AS1, ORMDL3, USP22, FCGRT, ITPA, RNF213, ARF3, WNK2, SHANK2, MARK4, CDC16, MRPS2, MAP3K12, TXNIP, USP36,
OARD1, YY1AP1, ZNF148, ERF, TCEAL4, CS, POLR1A, MPC1, PURA, ZZZ3, GSE1, SLC27A1, PRKCZ, CLK2, SMARCD1, TMBIM6, MKLN1, INPPL1, PNPLA2, RGP1, PITPNA, TPD52, UBTF, CCNT2-AS1, ITGA2,
USP54, ZNF768, PC, SETD5, MADD, CTIF, MAP2K7, HNRNPUL2, RAB17, SBNO2, PTMS, CAPN12, NUS1, SRP14-DT, GIGYF1, CDHR2, PANK1, DTX2P1-UPK3BP1-PMS2P11, ZBTB4, DGLUCY, BICRAL, SLC12A7, CHLSN, SHANK3, UBAP1,
NMT1, IQSEC1, KRT8, CRYBB2P1, TMEM74B, TNFRSF12A, CHST15, KLHDC3, ABHD17A, FAM168A, ELMOD3, CLUH, UBE2V1, SRC, SCLY, CBLC, WWP2, DAGLA, LINC00106, ITGAV, ITM2C, KCMF1, PLEKHA7, LRP1, PPP1R3E,
PKN3, AHNAK, HCN3, TRIM41, PLEKHG5, ROCK2, WBP1L, SLC35F6, AHCTF1, RERE, LINC02878, B4GALT5, PNKD, ZFAND3, POFUT1, FANCC, DHRS3, LINC01342, NAA60, SMAD7, CTBP1, ENDOD1, C6orf62, HS6ST1, ALDH16A1,
CRLF1, RAB4B-EGLN2, PHF12, NID1, FAM222B, SURF1, ADD3, GTF2IRD1, ARRDC1, TBC1D22A, RAB21, KIAA0753, ZFHX2-AS1, LINC-PINT, TFCP2, ZEB1, RPL36, DYNLL2, SKI, SLC25A10, POLR3E, SS18L1, C19orf12, NKRF, R3HDM4,
LAMP1, SLC67A2, WBP2, PNPLA7, SLC25A29, ZNF444, TMEM120B, GRAMD1A, NELFA, KNOP1, RNF38, INS-IGF2, NPC1L1, ATRN, DSC2, MINK1, FPGS, ATP6V0D1, TMEM63A, PDS5A, COL26A1, MCM7, DBNDD1, C1orf35, CYBA,
HS2ST1, NPTN, SLC38A10, CHTF18, PKD1P6-NPIPP1, ZSWIM9, LIMK2, SERTAD2, RBPJ, EPN1, SCRIB, TOLLIP, CSRNP1, SLC6A14, VAPB, SUMO1, MACROD1, PTBP1, AGAP3, NORAD, PRPSAP1, WDR27, RHOBTB1, PPP2R3B, NPHP4,
ARHGEF1, DUSP9, FKBP10, ANKRD18A, ETFB, ELOVL5, ARHGEF12, MVD, ADARB1, NME4, TMT1A, ITGA9-AS1, H1-0, STAT5B, RAN, RASA2, SBF1, RRP12, SPCS3, TMEM123, EHBP1, GRK6, MGME1, LMF1, CHD1,
FOXP4, JPT2, DDR1, RHOT2, ZFYVE21, PPP1R26, SCARNA17, HYOU1, PTPN1, ZC3H3, KPNA1, AGFG1, COQ8A, PABPC4, PRPF38B, NUMBL, ASMTL, TTC38, IFNAR2, SATB2, EPS8L2, PCMTD1, CPN2, HMGCS1, MAP4,
POFUT2, PGAP6, RANBP1, MROH1, CLIP2, FAM20C, ULK1, TEX22, CCDC47, MIER3, CAPRIN2, KDM5B, RHPN2, PANK4, PDCD6-AHRR, ABCC6, ACVR1B, TCEA2, ZNF219, FOXO1, SOCS5, ADI1, DYNC2I1, MYL5, TPGS1,
RFWD3, SELENOO, RABGEF1, NCOA3, SLC25A28, TMEM181, KAT6B, FBXO31, EMC1, AP3B1, PNKP, KLHL14, SFT2D2, MICA, ITGB1, LINC00205, DEDD, UBE2F-SCLY, CERS6, UGGT1, BCL9L, PCBP4, HBP1, DGAT1, LNPEP,
DNAJC5, SCARB1, SNAP47, NINJ1, KCTD21, ZMIZ1, CACUL1, SNHG22, TMEM18, CRIM1, ADCY6, MAGI1, ZNF48, MAP2K2, C2CD2, SLC9D1, PVT1, NASP, GFPT1, PEDS1-UBE2V1, PSMB2, TRAPPC9, ANKRD11, RABEP1, VAV2,
CSNK1G3, STAT6, SRPK1, MED22, TSC2, FREM1, PPFIA1, DPH7, CNOT7, ATP9B, ZNRF3, SH3BP2, MARCHF6, PCMTD2, SOCS7, GOLGA3, SPG7, SLC4A2, BOK, RBM27, UBB, ZNF697, CYB5R3, LMO7, CD99,
TGIF2, CYB5B, STAU2, DDX39A, WIPF2, CEMIP, NELFB, FGFR3, TFDP1, THOC7, BAHD1, CTCF-DT, SNORD3B-1, FZR1, BAZ2A, ACSF2, DTNA, SPOPL, TGFBR2, KDM4B, GFOD1, CLDN1, AGRN, GGA3, TEX264,
LCOR, TUBGCP3, CANX, TCF25, TCF3, NDUFB1, KLF9, NAP1L1, WTAP, ZBTB46, PAN3, DLEU2, BPHL, GDF7, OSBPL10, SDHC, USP12, RNASET2, APLP2, MGAT4A, ARID1A, YWHAE, CDKN1A, ABR, GPC3,
DHX15, NOL4L, NEO1, IFNAR2-IL10RB, TBKBP1, PAQR8, NSMF, MGST2, TECPR1, EIF5A, FMC1-LUC7L2, RIC8A, CDC42EP1, MIF, LARP4, TET3, LYPLA2, STAG1, POGZ, PRKAR1A, CERK, CDIP1, DGKG, TICRR, CERS2,
CDK2, ECE1, CENPX, FGFR4, SRRM2, FAM8A1, ZNF692, CIC, ST6GAL1, PVALEF, EHMT2, CCDC57, LMAN2, CLMN, NPEPL1, FAM53B, DTX2P1, PNPO, LMNB2, SERPINH1, KISS1R, MTG1, COL9A3, PRPS1, MTA1,
TMEM63B, HACD1, ATG4B, LMNB1, C20orf204, PIAS4, ZBTB1, GLUD1, EEF1D, MAZ, STAP2, TNRC6B, GRIN2C, RASL10B, PEMT, MYO7A, LRRC42, NOL10, ZBTB2, USP6NL, EXOC3L4, PGS1, KPNA4, USP32, PSMD13,
PYGB, INPP5D, HNRNPK, SPRED2, TRIB3, PLEKHA6, HNRNPH3, TNKS, DGKQ, CASP9, CCDC183, PPP6R2, PPP3CA, CADM4, MFSD12, RAB11B, SRSF6, TMEM91, NPAS2, STRBP, HS1BP3, QSOX2, RNF126, ZFPM1, GPR35,
FRAS1, SLC25A33, PTMA, BTBD2, AJM1, ARID3A, CDH2, FOXA3, ETV5, ZBTB18, ISY1-RAB43, SERPINE1, TNPO1, BSG, PTPA, DVL1, SCNN1D, CCDC85C, STX7, NDUFAB1, KPNB1-DT, RPS6KA3, LEPROT, STXBP2, ERO1A,
USP49, PTOV1, SORT1, TM9SF3, GLCE, TAB2, CYTH3, LINC02323, RHBDF2, ARRB2, PRNP, SSBP3, TMEM276-ZFTRAF1, RPGR, CBX4, MBD3, DENND4A, PIP4K2B, ZNF316, TMC6, AKAP17A, ZHX2, IL6R, SETD1A, PFKL,
CFD, DIP2C, CMIP, PLEKHM1, SLC39A1, VKORC1L1, ERLIN2, FOXK1, LMO4, D2HGDH, NPM1, PSAP, ATXN1, TMEM278, CEBPZOS, MYH9, SOX9, KLHDC4, EOLA2-DT, AGFG2, TRIM13, ROBO1, BRD1, PCSK6, ITPR2,
PRR3, TAF5L, SNRPN, GRB10, DLGAP4-AS1, CDC50A, SLC29A4, AXIN2, WDR45B, MAFK, FTCD, WDR6, PASK, CCDC9, GLI4, DEAF1, RHOA, DOT1L, INPP5A, DNMT3A, SZRD1, PWWP2B, MAP4K4, STK25, CDK2AP1,
SERPINF1, ATXN2L, MARCHF5, ADAP1, DAGLB, FBRSL1, NINL, NT5DC2, PPRC1, CDK6, KDELR2, VPS9D1, ZNF133, RTKN, MNMIP1, RHPN1, SIN3A, TEAD1, ADISSP, SAMD4B, CDK16, FNDC3B, ASGR1, LSM12, ANKRD40,
ACSL3, CBX3, TRAF2, TMCC1, MFSD2B, ZCCHC14, PLXND1, WAPL, BDH1, SLC27A5, RPH3AL, AP3D1, AMDHD2, MATCAP1, NSMCE1, GNB1L, DENND1A, MED16, TAF10, C21orf58, CHKA, COLGALT1, CRIP2, SDF4, MALT1,
TRABD, PSME4, ARID1B, FGFRL1, PPP1R12C, NECAB3, ARHGAP35, CABIN1, COPB1, SLC19A1, TMED7-TICAM2, CREG1, GJC2, TMEM121, HNRNPH1, SIRT7, HNRNPD, MAFG, FAR2P1, ZBTB7A, AKIRIN1, RAB1A, SHKBP1, TSPAN14, CENPA,
PHF23, PPAN-P2RY11, ALDH4A1, CRK, SP5, CEMIP2, ZBTB22, ERRFI1, ACYP2, SLCO4A1, ZNF775, DIDO1, ZBED1, NFATC3, PTPRS, GSPT1, TMEM184B, ADAM17, TRAM2, LTBP3, ENAH, POLR2C, TUBB3, LPCAT1, TTYH3,
EFNA2, NR5A1, CSNK1D, RNF213-AS1, SERINC5, CCM2, EXD3, PTPRU, TVP23C-CDRT4, ZNF707, COL27A1, SND1, EIF6, AKIRIN2, HIVEP2, ABCA1, FOXO3, LASP1, ZNF605, NXN, AKT1S1, ZNF362, PARD3, RPTOR, INPP5E,
MLLT1, SIK3, HSALR1, ABCA2, SERGEF, MSL1, MPZ, RAB35, CYTH1, SUN1, DCAF1, LCAT, LINC00963, RUVBL1, CARM1, RNASEH1, DNAJC25-GNG10, DHX8, TRIM32, LIG1, PEPD, PHF2, TDRP, AMFR, NFIX,
DNAJC11, ATXN7L1, SPATS2, KLK7, ATP11A, SNRNP70, SART1, ZC3HAV1L, PLEKHB2, MIRLET7A1HG, ESRRA, LONP1, ETV4, LRRC75B, NIPA1, DAG1, EGFR, CTDP1, NSF, TBC1D16, CCHCR1, TGIF2-RAB5IF, MPDZ, PEX26, ABL2,
KCNIP2, TMEM129, TNFRSF19, TSLIG3B, TATDN2, KLHL21, F11R, WDR20, AMPD2, CBL, TBX2-AS1, SLC2A4RG, UROC1, PLEKHM3, VCL, SQSTM1, AP2A2, TRIP12, DLGAP4, PHPT1, PDE6D, NOP14, MYO1B, E4F1, GRAMD4,
ANKRD20A5P, CD276, KLHL17, KRAS, CDV3, MIR4435-2HG, SLC1A5, EFNA1, JUN, MACROH2A2, KAT6A, TMEM87B, SLC35A2, SSTR5-AS1, PRKAA1, UBE2D3, LHPP, PLOD1, PCGF3-AS1, CALM1, STX16-NPEPL1, TAFA5, KLF13, PTTG1IP, HNRNPL,
NOTUM, HDGFL2, MXI1, NOP9, NUMB, PRDM10, TMEM245, RER1, CALM3, BRD9, COL18A1, TAP2, SMURF2, MIB2, SEC16A, BICRA, TMEM59L, MIDN, EIF2S3, SMG5, DMTN, LRP6, COG4, ZNF784, SOCS6,
SERPINB1, PRKACA, ARRDC1-AS1, TLE3, DRC4, TSNARE1, HNF1A, SRCIN1, MYH10, TBPL1, KDELR1, INAFM1, CEP164, CEP170B, SMOC1, TIMP2, LUC7L2, GET4, SURF4, CNN2, MRPL28, SDC4, GCNA, BBC3, SH3PXD2A,
WDR18, ZNF580, HLF, SPPL2B, GNB1, UBE2W, IDI1, ZNF337, IER2, KIFC2, ACTN1, PRR12, ATP1B1, P2RY11, ERMP1, LENG8, DOCK1, ANPEP, FSCN3, PCGF2, NACC1, RAD23B, SPTBN1, ZNF770, PROX1,
MAST2, PKD1, HSPG2, PDIA3, R3HDM2, CHMP4B, CLSTN3, MIDEAS, E2F3, IGF2R, FAAP20, ANKRD17, ARAP1, SAR1A, SNX12, SACK1H, ARHGDIA, BRD3, CBX1, NDUFA10, PKD1P6, STX4, TMEM259, KRTAP5-AS1, TBCD,
UBTD2, TNPO2, CDK18, BCORL1, MYORG, SLC67A1, BTBD7, NDFIP1, LRRC41, EFHC1, UBALD1, TFRC, FADS2, ZXDC, MAGI2, FUBP3, GPC6, ZMYM2, HNRNPUL1, FBXL19, COX19, TBCEL-TECTA, RGS12, BCL2L2, PBXIP1,
FOXP4-AS1, DDOST, NTHL1, E2F1, ARL6IP6, FARP1, TMED10, BLOC1S2, NTMT1, IPO7, SCAF8, MSI2, GAK, NUP210, CHID1, ABCC1, MPDU1, UBR5, ASPHD1, MBNL3, CELF1, ARL6IP4, CCDC127, KIAA0319L, RRBP1,
PIEZO1, ZNF160, MAGT1, DUT, ACTR2, ARHGEF10L, PIP5K1C, TRIM71, MIR638, HNF4A, XYLT2, CDYL, PEG3, IGF2, CEP72, MEF2A, SLC38A12, TXNDC5, NCAPG2, SEC62, CTNS-AS1, SLC66A2, MYADM, CRAMP1, SAP130,
FIZ1, THOP1, CLOCK, BNIP3, ATN1, GNG7, MDK, MYRF, DNM2, RXRA, HDLBP, MGRN1, TCEA3, TUBB, LRPAP1, CLASP1, BID, TRIM25, HMBOX1, SCARF2, YWHAZ, FAF2, NFATC2, HSPA4, C3,
RAP1GAP, SNORC, UTRN, TM9SF1, CSNK1G2, LMTK1, BRD2, PPP1CC, GNS, TPRN, NEU4, ARL15, ANAPC2, KCTD5, VDAC1, NCOA2, LINC01770, RNF32-DT, MDM2, NOXA1, SLC7A1, RAB11FIP3, C1orf159, GSK3B, PRMT1,
ARSI, DGKD, ZNF512B, HAGH, CSK, NUDT16L1, CUX1, SYDE1, PRR7-AS1, CAPN15, LINC01118, CD46, ARHGEF2, AHDC1, MOSMO, DNPEP, MBOAT7, CRELD1, CIZ1, KIDINS220, TMEM164, GALNS, TGOLN2, EHMT1, IFNGR2,
SRSF1, PPARG, EEFSEC, MICALL2, MGAT4B, NUCB1, CTTN, EGLN2, TAF4, NHERF2, TKT, TRNP1, ARPC4, CHASERR, KAT8, GPR108, PTPRF, F7, DYRK1A, PISD, FOXRED1, PKNOX1, ZNF581, ABI2, SMCO4,
SLC22A3, TPCN2, TMED5, PKP4, ANO9, SELENOP, AMD1, ADCY9, ENTPD6, REXO1, MRPL14, ATXN7L3, PACSIN2, SPIDR, POLD1, PRKDC, BAIAP2, GOLGA2, CTDSP1, GARRE1, PSME2, PTP4A1, RAB40C, SEMA3B, SMARCD2,
TIMP3, HUWE1, MTG2, STRN4, PCBD2, PAM16, CCDC106, TRIO, ZGPAT, WDR82, MCL1, FMNL2, TMEM161B-DT, LAMTOR4, GRK5, ELL, TMEM9B, CARD10, ZC3H7B, CALML4, PPP4R1, POLR2H, ARHGAP39, ZSCAN9, TUBGCP6,
KCTD15, VMP1, U2AF2, ANO7, CDK3, ZNF644, TFEB, GNA11, CCDC88C, GRB2, ASH1L, ZYX, ENTPD2, CAP2, BCOR, ARF4, ANKFY1, SDC1, TRIM8, IGF2BP2, CC2D1A, MAEA, PRMT2, BLOC1S5-TXNDC5, NUDT3,
MAP2K3, COLGALT2, RIPOR1, FOXK2, LRP5, CNOT6L, C19orf25, GNG4, ZNF827, FAM3C, AMN, ELMO2, NDST1, SPON2, TM7SF3, DCUN1D4, LRMDA, SLC39A7, HDAC4, NEDD4L, MAN2A1, FAM171A1, ACTN4, TMEM51, PIGZ,
ZNF503, CMTM3, PROC, NEURL4, PTPRN2, MAVS, SHLD2, TRIM65, PDIA5, TOMM34, ELAVL1, IGF1R, SLC39A10, MTCL2, KRT19, LSM14B, BIRC6, MACO1, CLN6, HSPA5, RANBP3, STMN3, MZF1-AS1, RAD54L2, RAB40B,
IGF2BP1, HJURP, EZH2, WWOX, MXD4, PI4KA, BCL6, PHB1, AGPAT1, APOL1, SH3YL1, UPF1, CD59, MGAT1, ZFX, ERC1, EIF4B, SLC7A5, ERGIC1, ARHGAP5, CORO1C, DUS1L, PAK4, OAZ1, DAZAP1,
COG8, C1RL, PRKAR1B, LRP5L, FOXN3, SPTSSA, PAQR7, ERICH1, PIGU, NLGN2, PPIA, RALGDS, TM7SF2, TMEM167A, KLF10, SYNCRIP, RAB4A, PXDC1, VIL1, RNF220, STAT3, KDM3B, TPM4, UVSSA, ZNF514,
SLC38A3, LEMD2, HNRNPF, AFDN-DT, UBE2G1, TBCB, CHD9, HNRNPUL2-BSCL2, AGT, MSH6, RPS10-NUDT3, KLF16, LIG4, EIPR1, BOP1, INF2, C1QBP, SMAD9, ISYNA1, ALOXE3P1, PTP4A3, DNAJC3, PRR5-ARHGAP8, ING5, DLC1,
ARPC2, SEC63, CLTC, COMT, LONP2, HNRNPA3, TAOK1, ZNF84, THUMPD3-AS1, TBC1D24, CXADR, CHTF8, ARF5, PLLP, BANF1, PPP2R2D, SDCCAG8, DMPK, ATXN2, SYN3, TPM3, SNX8, RBFOX2, IRF3, GM2A,
DDX6, POLE, LIME1, RPL13, ST3GAL3, POLR2E, HNRNPAB, YAP1, SLC23A2, SLC2A10, SMARCA4, LARP4B, MIR17HG, PABPC1, KCTD6, BRI3, TMEM9, OAF, ITGA6, RBX1, SEPTIN9, CTNNB1, SUMO3, ZNF787, MBTD1,
PPP1CB, RABL6, GATAD2A, ZMYND11, NANS, CPLX2, RHBDL1, AFF4, QTGAL, FGFR1, PCYT2, NUP50, NFRKB, RAB43, ANP32A, APP, CALM2, SOX13, CREBBP, RDH14, HNRNPA1, NKD1, DPYSL2, ZFYVE9, SIRPA,
FLOT2, CARHSP1, CAMSAP3, ZNF385D, CDK17, FLOT1, HOXA3, CREB1, MATR3, SLC39A14, BRF1, IL13RA1, SMYD3, CDC42, TLE5, MLXIPL, TBL1X, BCL2L2-PABPN1, ZNF710, CALR, FAM168B, MCRIP1, ZNF629, CHST12, ZNF638,
LAMA5, HIGD1A, B4GALT1, PLCXD1, SLC26A1, OGFOD3, CLTCL1, TMED7, PABPN1, OTUD7B, MAP3K1, SEMA4C, ICAM1, IGDCC3, ERI2, SELENON, WFS1, TNFRSF1A, TBCEL, TIMM13, ZNF114, EIF4G3, SSBP4, CSRNP2, ACSF3,
WARS1, CCNT1, DHRSX, BAX, HK2, RPN1, SPIN1, KHSRP, SIPA1L3, C1orf122, NUFIP2, PGRMC2, TECR, SARDH, PTP4A2, SNAI3-AS1, GASK1B, TACC1, PRKCD, ANP32B, TJP1, TNPO3, EEF1AKMT2, TGFBI, LARP1,
UBE2J2, GALNT2
